autosomal recessive primary microcephaly
Homo sapiens, Alliance of Genome Resources disease annotations

A primary microcephaly characterized by microcephaly present at birth, where the brain is small but has normal architecture, and nonprogressive mental retardation that has material basis in an autosomal recessive mutation.

Identifier: DOID:0070296
Synonyms: MCPH; microcephalia vera; microcephaly vera; primary hereditary microcephaly; true microcephaly
Parent terms: is a autosomal recessive disease; is a primary microcephaly
Child terms with annotated genes: primary autosomal recessive microcephaly 20 (1); primary autosomal recessive microcephaly 21 (1); primary autosomal recessive microcephaly 22 (1); primary autosomal recessive microcephaly 23 (1); primary autosomal recessive microcephaly 24 (1); primary autosomal recessive microcephaly 25 (1); primary autosomal recessive microcephaly 28 (1); primary autosomal recessive microcephaly 29 (1); primary autosomal recessive microcephaly 30 (1); primary autosomal recessive microcephaly 31 (1); primary autosomal recessive microcephaly 15 (1); primary autosomal recessive microcephaly 7 (1); primary autosomal recessive microcephaly 14 (1); primary autosomal recessive microcephaly 5 (1); primary autosomal recessive microcephaly 19 (1); primary autosomal recessive microcephaly 8 (1); primary autosomal recessive microcephaly 13 (1); primary autosomal recessive microcephaly 12 (1); primary autosomal recessive microcephaly 1 (1); primary autosomal recessive microcephaly 3 (1); primary autosomal recessive microcephaly 11 (1); primary autosomal recessive microcephaly 17 (1); primary autosomal recessive microcephaly 16 (1); primary autosomal recessive microcephaly 6 (1); primary autosomal recessive microcephaly 4 (1); primary autosomal recessive microcephaly 9 (1); primary autosomal recessive microcephaly 2 with or without cortical malformations (2); primary autosomal recessive microcephaly 10 (1)
Evidence codes: IAGP association of genotype and phenotype; IEA electronic annotation

Associated genes (6):
- ASPM (assembly factor for spindle microtubules): implicated, IAGP PMID:18452193; IAGP PMID:19770472
- CPAP (centrosome assembly and centriole elongation protein): implicated, IAGP PMID:16900296
- DYNC1I2 (dynein cytoplasmic 1 intermediate chain 2): implicated via orthology, IEA based on dync1i2a (Dre)
- KNL1 (kinetochore scaffold 1): implicated, IAGP PMID:22983954
- MCPH1 (microcephalin 1): implicated, IAGP PMID:20978018; IAGP PMID:22775483
- WDR62 (WD repeat domain 62): implicated, IAGP PMID:25303973; IAGP PMID:22308068

Further genes annotated to more specific terms (24):
PHC1 CIT PDCD6IP SASS6 NUP37 ANKLE2 NCAPD3 CEP135 MAPKBP1 CEP152 ZNF335 BUB1 NCAPH RRP7A MFSD2A CDK4 NCAPD2 STIL KIF14 CDK5RAP2 CDK6 TRAPPC14 CENPE COPB2
